Organism: Homo sapiens
Source: Enrichr library ENCODE Histone Modifications 2015 (part 2 of 2)
Set type: genes marked by a histone modification in a cell type, from ChIP-seq
Resource: http://genome.ucsc.edu/ENCODE/downloads.html

Genes, continued:
GBF1, CIMAP1C, RMND5A, HSP90AB1, LOC100130581, HEATR5B, MICOS13, ZNF18, PBXIP1, GOLPH3, NHS, ATG2B, ZSCAN21, FUNDC2, C2orf68, ZFPL1, UPP1, CISH, C1orf74, PSMB3, TIMM21, FAXDC2, FAM114A2, PAMR1, NSA2,
LOC150197, CPEB2, TTC7A, FAM234B, SNORD36A, TPPP3, HLA-E, CD320, NET1, EMSY, PISD, TRAPPC6B, ZBTB45, TRAPPC13, CHD2, MIR3143, PKN2, DCAF11, SENP3, CBFA2T2, ACVR2A, RPN2, LLPH, TMEM208, SERINC1,
FRMD8, BICDL3P, TNFAIP8, TMSB4X, ZWILCH, MTMR4, CCDC32, TNFRSF11B, HINFP, CACYBP, BMS1P4, PDE12, SLC12A6, RSPRY1, TCN2, PPIA, PRKAA1, GNS, POLRMT, C1S, IKBKB, SPNS1, VPS13B, TTC27, SLC35H1,
CFDP1, ERCC5, AP5B1, RBBP5, ARMC1, SPA17, MRPL40, SAMD12, LOC401074, URGCP, MIR155, LOC400604, FTSJ1, MBD3, RBM18, SEMA3A, MAT2A, DHX9, INTU, SLC1A1, DECR1, CARD16, FADS2, DEAF1, YTHDF3,
UGDH, DNAH7, PREPL, LEPROTL1, HAR1B, H3C8, LETMD1, EHD3, FAM91A1, IFITM10, RNF38, DNAAF9, SNHG32, RTL10, SHISA5, CIDEB, MNT, THSD1, SLC19A1, KLHDC8B, MICAL2, FCHO2, SNF8, WDR26, MPPE1,
DLGAP1-AS1, CINP, PMAIP1, ZNF282, BICRA, TMEM138, LRR1, ZNF747, SH3D19, NAA40, LTBP3, CSNK2A1, SETD3, WDR48, FBXO3, TEKT4P2, TCTN2, CCDC28B, ZKSCAN7, RPGRIP1L, ERBIN, NUP107, SMU1, HTR1D, ZNF620,
FAM47E, PAF1, RCAN3AS, ADD3, SNORD15B, PRDM15, LOC284385, IFT56, SKIDA1, RALBP1, MICOS10-NBL1, VIM, IFT22, OCEL1, SNORA78, LOC100507240, ZNF501, IGFBP5, DYNC1LI1, RBM48, ADK, ZNF568, XTBD1, TRIM44, HMGN4,
GABPA, PJVK, ZNF267, SF3B5, TMEM242, CARMIL1, ZC3H3, EIF3H, TSEN34, LOC100192378, C22orf15, AFG1L, TNRC6A, ATP5IF1, RHEBL1, PLA2G15, KDELR3, ATP6V1E1, PAGR1, RALGAPB, BTN3A1, ANKZF1, WDR45, UBLCP1, TRIB3,
CAV1, TNFRSF10B, ELMOD3, LOC100134368, USO1, MMGT1, CHPF, ZNF441, CEP57L1, ZNF446, ZNF461, ZNF174, EYA4, TMEM260, TSG101, METTL14, ZNF134, BBS9, SUPT3H, FYTTD1, FGF5, AURKB, UBE2W, LOC100293516, LOC100128164,
SP1, MXD4, KIAA1614, TAF7, MTMR11, NIPA1, PARP3, TP53BP1, G6PD, SHARPIN, MRTO4, IQCN, LRRC49, BZW2, ANLN, BAG2, MIR4289, TFPI, C8orf82, THAP4, ITFG1, C9orf85, PDCD2L, COX6A1, SMC4,
BORCS8, RHOG, MYOCD, FBXL13, KIAA0586, UVSSA, ARMCX4, SMIM5, HERPUD1, NTF3, TOR4A, ERCC6L2, TICAM1, UFC1, TMCO6, WDR43, POLR3F, PDAP1, CLCN7, TRPC4, SNORD96A, PCED1A, GPX8, MANBAL, PDXDC2P,
TXNRD2, PSG4, FLJ37035, MTDH, ZNF564, CLTCL1, ZNF142, AUP1, MIR4668, GDAP2, MRPL1, KIF2C, TMED9, ZNF740, TMEM126A, MOCS2, IPO8, USE1, APEH, PRPF38B, FCRLA, LY96, PTPN12, LOC100507066, BATF2,
CCDC34, GTF3C6, ZC3H8, PAXBP1-AS1, GTF2A1, GPD2, RPL23AP53, REL-DT, EGR1, TIGD7, NEK6, UBE2D4, CD164, HOXA5, PHRF1, PCCB, OPHN1, DIDO1, ALG8, BORCS8-MEF2B, GNPAT, RNU4ATAC, NDUFAF7, DGKE, DCTN1,
TMEM109, MRPS26, LOC100505658, ERP44, TOR1A, SNORD46, ORC1, FRG1BP, OTUD6B, TMEM250, SF3B6, ZC3HAV1L, SUMO2, PGM5, XAB2, TXNDC11, SLK, SARS2, IFT70B, LYRM7, AP2M1, BEND6, ZBTB40, DAGLB, ETF1,
FAM111B, C14orf119, GFM2, C1orf122, RPS9, HCG11, GOLPH3L, CDKN1A, PCDHGA10, CLASP1, CLCF1, XRCC4, AP2A1, ZFP82, EP300, PRPF6, C11ORF48, IL7R, EVA1C, TBL2, WASHC5, SMC3, EAF1, C5orf24, SGPL1,
GLMN, LGALS8-AS1, ZNF354B, ERLEC1, LOC100289341, NDUFA13, ZNF85, RILP, MKNK1, TIGD1, MZT1, SLC25A38, HEXA-AS1, STIL, LOC340544, PMVK, LOC729156, USP15, MAT2B, RPS6KB1, VTI1B, TAF2, ZNF579, TTC19, PEX7,
CETN4P, PDCD7, ACIN1, MIR3939, ZNF687, DIPK2A, MYOF, POC1A, GTF2A2, USP2, TUBA4B, CBY1, RIN2, SPTLC1, SH3BGRL, IFI30, UBA7, TOR1B, ISCA2, TSTD1, DHX35, SIGMAR1, HPS4, OTUD3, ATG101,
MIR4638, FCHSD1, LARS1, ABCA5, SLC39A1, ZNF2, PLEKHG2, MORN2, CHAC1, PKIA, SUMF2, LOC643733, NHLRC2, MDK, ZNF763, USP33, PHKG1, EIF2AK4, PRPSAP2, PRPF38A, CISD1, KIF14, TOPBP1, RPPH1, ZNHIT2,
DNASE1L1, QKI, OGN, PARPBP, NIBAN2, LOC100499227, LOC100507600, SLC25A25, DALRD3, APOL2, UNC45A, EGFEM1P, LOC100506810, UBE2G2, NOLC1, FAABTP, TRERF1, CEP70, LOC100505826, ERCC2, EIF2A, SNORD12C, CHMP4A, CAST, LAPTM4A,
ZKSCAN8, IL6R, LOC100505678, DAB2IP, RNF187, SUGT1P3, ZNF784, ODAD4, CEP83, SLC33A2, MIGA2, GFUS, ZNF565, IKBIP, YJU2, LOC100505738, TDP2, ITGA1, TRIM41, ARFIP1, MOSPD3, EDC3, LOC148189, UTP18, TTC31,
ZDHHC1, KPTN, MAD1L1, RUSF1, GGT7, TIFA, TXNRD1, QTRT2, EWSR1, DBT, EIF5A2, LOC100507589, SWSAP1, SDHAF2, C14orf93, RNF20, PEX11B, LOC728084, MIR2117, SPATA24, LRRC4C, YBEY, ARHGDIB, NSMCE1, BSDC1,
GALT, ELL3, NAA60, ZNF614, RPS27, INTS14, ZNF443, WDR54, ENO1, CAD, KLC4, DCPS, ABCA6, ARL2, CDCA7L, SYNCRIP, RBM22, PLEKHN1, NIPAL1, CACTIN, GATAD1, MCAT, MPP4, FAM13A, BBC3,
ZC3H6, ELP2, SGPP1, ZNF136, SLC9A6, PKMYT1, RPS7, ZFAND4, UBL4A, NME6, ESCO1, MYO1E, POLI, NUDCD3, STRADB, FCF1, RPL7A, S100A13, ZSWIM2, LOC646626, FLJ30679, ZNF346, AGAP11, ZNF286A, CYB5D1,
COQ3, TUBB2A, LOC202781, CHD1L, BRD8, ZNF326, LINC00324, GTF2F1, RICTOR, THUMPD3, ZNF629, LRBA, ITCH, ALOXE3, CBLL1, CIRSR, EML3, WWTR1-AS1, MIR4469, TMT1A, LOC100652768, TTF2, NOP9, TMEM140, ZDBF2,
ZNF426, PEX6, SLC10A7, PET117, LY6S-AS1, RIGI, LOC147804, IL1B, IDS, KLHDC1, SCYL2, RPS2, ARPP19, NEK9, COTL1, ABHD8, SHC4, NGDN, SLC31A1, BICD1, BLOC1S5-TXNDC5, OTUD1, DRC8, PRECSIT, ACTR10,
TAF6, COL24A1, ZNF304, NDUFA10, IBTK, MIPOL1, CKAP2, NT5C3A, MAP3K12, MAML2, TOE1, MARF1, FAM204A, CD109, RGS5, CCDC43, ZNF345, INTS4, RHOT1, ASTE1, HDGF, ZNF35, AMIGO3, CCSAP, PPP1R42,
B4GALT4, OGG1, RPP14, CDIN1, ARHGEF28, JUNB, CCT6A, ATPSCKMT, RAB27B, RPF2, TMEM41A, ACAD10, EFNA4, TRAF1, PPP1R7, PDXDC1, YLPM1, TFG, PIH1D2, MIR4439, PLIN2, TM7SF3, TUT4, KCTD2, SHOC2,
TEN1-CDK3, ZSCAN22, GAN, SPAG9, CARD8-AS1, SEC22A, FARS2, LMNTD1, PROCR, CSTF2T, PYGB, STX4, DPAGT1, MRPL33, SLC25A53, YAP1, CDIP1, PMS1, GCLM, NDUFV3, SETD4, FLOT2, SLC25A12, LOC100129917, TOMM70,
LRRCC1, SH2D5, BATF3, PTGES2, MIR762, EXOC5, TM9SF2, CXCL1, MRPL12, ABCF2, METTL18, RPS26, ZNF829, HEXD, PSMD14, NSUN3, SUGP2, ATG3, MIR23A, DCTN5, TMCO4, DBNL, PRELID1, LOC554206, AHSA1,
TSPAN14, ADAM9, SIRT4, MYCBP, SLC35A5, ZNF850, TDG, LOC646762, HSPB1, ZGPAT, FAM174A, HEY1, COBLL1, KLHL5, RBM23, PTCD2, HSPB8, PRKCD, TMEM165, ERBB2, GFPT1, GLRX, ACAA2, ISOC1, EID3,
UTP4, PABIR1, KAT6B, STK35, NECAP1, LOC729852, TBCC, NUP153, PXDC1, HMBOX1, CLIC2, THOC5, RNF121, MIR2277, ZNF440, ZSCAN12, HTRA2, ZNF474, GRK6, MPHOSPH6, BCO1, ZWINT, APC, NT5C, FAM149B1,
LCORL, NUDT6, ABCD3, CACNB3, POLDIP2, TUBA1C, SMDT1, HMCES, SETD6, TTK, CERS5, ZNF22-AS1, HASPIN, AP3B1, SUGT1P1, LOC728723, CCNT2, VIRMA, SEM1, ARMCX5, HSP90B1, PEX39, RCCD1, GEN1, LOC729178,
YWHAH-AS1, ADGRL4, ABRACL, LOC646999, B9D2, RCOR1, RMND5B, RPL32P3, TRPT1, ERAL1, TFAM, PTPN23, TUBE1, BTF3, LOC730101, COXFA4, TMEM169, SAYSD1, H2BC15, ZNF428, SESTD1, PRXL2A, MIR4530, MON1A, GOT1,
AP4M1, TERF1, REEP5, PXT1, SLX4, FSIP1, BCAP29, CCT5, ASPHD1, FDXACB1, ECHDC1, SRSF7, ZNF266, BTBD7, TECPR2, WDR87, ZSCAN9, MFAP3, LINC03042, STUB1, SLC35G1, PFDN2, LOC100131067, RPS23, KDELR1,
CCRL2, KRCC1, ROGDI, FAM229B, C1GALT1, IL17D, RBM8A, COPG1, ATG10, NOL10, PPIL6, FBXO31, NDUFS3, PSME3, ACSL3, GABPB1-IT1, CFAP77, MSRB3, FSBP, ACOT8, ZNF300, ABRAXAS2, PLXDC2, SMG1, DERL3,
MRE11, UPF3A, LOC644838, UBE2K, RASL11A, KPNA5, SLC37A2, ARMH1, PPP2R2A, ANAPC11, EXOSC1, HMOX2, NAB1, COQ10A, ARL6IP6, CALCRL, PPIC, PRDM1, SNORD2, SLBP, MMP14, LOC100130890, LOC100507250, ZNF844, IFRD1,
TSPAN10, ENKD1, MED24, IFT172, PRMT1, HMGA2, RPL7L1, TUBGCP2, WDR73, KBTBD3, MAN2B1, SART3, LOC100507557, LOC220906, ZNF526, RAB11FIP2, PELP1, LAMA2, AIFM1, ZNF594, TSEN15, EFCAB6, GPR75-ASB3, SMG8, DHX40,
ERMARD, H2BC26, DCTN6, SEH1L, UQCRH, PHAF1, NOAZFP, WDR12, AKAP12, DYNC2I2, RANBP3, ZFYVE19, MTX1, BLOC1S3, CXCL10, TMEM100, LOC729678, NUP205, TMEM67, CD4, EME1, GLIPR1L2, MRPL39, SNRPA, CHAMP1,
SSBP1, SCARNA17, IFNGR2, PRORSD1P, SF3B4, DDX10, LOC152225, SFI1, TAPT1, LNP1, MIR193A, NOTCH2NLA, PLK4, TOLLIP, YEATS4, GOLM2, NENF, MDH1, BTD, TMED8, WDFY3, SIRAL1, METTL6, DBF4B, AGT,
RNF19B, DPH7, ZNF785, ATP9B, FKBP7, BOC, VTI1A, PPP1R13L, TEC, PC, LOC100288846, TMEM185B, LINC01963, ACOT1, COX11, LIN52, PTP4A1, ACOT13, LOC100128788, LOC404266, NECAB3, TDRP, RSPH3, SNX15, C1GALT1C1,
TMEM209, TNKS2, PAPSS2, COX10, IPO13, LOC100505687, HELLS, DESI1, FEM1B, RAD51D, RAMAC, SSMEM1, LOC91450, H2BC6, ZNF81, SVEP1, ZNF571, C6orf120, M6PR, NPRL2, ARHGAP5, INKA2, CCDC13, CYB5D2, MRRF,
GJC2, MIR548C, GPN1, IFI44L, RFC4, NAT9, ATF6, LOC729506, ZNF764, BIN1, EFHD1, MIR4733, CRYBB2P1, ATM, MIR4466, SIX4, TOR1AIP1, HMGCR, ACAD9, ZNF141, TAF8, LOC647323, UBE2H, RAD51AP1, PALB2,
SCD, JAK3, LTN1, ECD, PLEKHM3, TELO2, INO80, STIMATE, LOC158572, CEP44, TRAK2, S100A3, SCARNA2, AMOT, MTERF3, MRPL47, CCDC157, PKIB, B3GLCT, CC2D2B, SNORA24, STAG3L3, ANKRD27, PPP4R1, FLJ35024,
RSPH4A, CENPK, MDGA1, EXOSC6, PTPN4, SUGCT, HMMR, GNPDA1, TOMM5, FPGT-TNNI3K, ZFYVE26, SCAP, INTS8, PDK4, ECM2, RAVER1, KIF4A, EIF5A, RPL32, HAUS7, CENPH, SHBG, HNRNPUL2, FANCC, DDX60L,
LOC100130557, ULK1, NDUFA2, SAC3D1, LINC00339, MIR125B1, PHPT1, TTC21B, MRPS21, SYS1, RAB21, SPIDR, LOC439994, SPATA7, RFTN2, PLPP6, SNX24, LOC100507495, ERN1, P4HB, PEX2, ZFY, TBC1D12, USP3, RGMB,
TTLL1, SUCLG1, BLOC1S2, CCDC169, PEAR1, DENR, UEVLD, LOC100287015, NANS, EXOSC9, PPM1M, ACBD3, LOC440288, ULBP3, MRPL35, JOSD2, MIR4453, CXCL3, PRMT5, ATF7IP2, TRMT11, DDX23, TIMM17A, METTL17, PLD6,
PDSS1, JDP2, SCARB1, SIAH1, SEC16A, EMC1, CBX5, MPZL1, HBP1, LOC100133315, ABL2, DEMA1, AGK, TOPORS, LOC729013, CTAGE1, CENPE, CBR3, WHAMMP3, METTL26, UBR5, B3GNT2, RIPOR3, ARPIN-AP3S2, KPNA4,
SPATA33, SAP30, RBBP4, PHKA1, NDUFA6, TSR3, TMEM45A, PMS2P1, TARBP2, SMARCE1, TOMM6, DDX12P, ECM1, MTREX, KIAA1586, BRAT1, LOC391322, HAUS4, S100A4, LOC100506394, GSDMC, SYTL3, ZNF432, HS3ST3B1, STK11IP,
LOC400752, POLR2I, ZNF473, TRMT1L, SELENOW, SETMAR, SNORD65, ISG15, NID2, ITPR3, RPL36AL, CFAP210, ARHGAP42, EVA1B, C17orf100, LSM1, PTDSS1, SLC15A4, THEM4, TBL3, LOC255512, RSU1, CCDC184, MCCC2, TMEM71,
APOBEC3C, RNF170, SPG21, GPAT4, PSMD7, TAF1A, FLVCR2, TXN2, PRPF3, MMP16, MEIG1, TEX9, TBC1D23, DTX3, EPN1, LOC284408, ARMC6, ARL4D, THOC7, ZRANB3, NT5E, SNHG5, GPR107, TRAM1L1, HAUS2,
ANKRD42, ZNF771, N4BP2, COPB2, LOC731223, LOC100130522, DGKH, RPS5, ITPA, PHLDA2, RSL1D1, SLC35E2B, BICRAL, SANBR, DAW1, SLC25A17, TTC12, NEIL2, THAP11, TGFB3, LOC647979, TIMMDC1, RPS19, LOC100506469, DNAJA2,
RNF25, NEK11, SFT2D1, RASSF3, AMZ2, DYNLT2, KRT10-AS1, LOC728323, GUSBP1, ARPC4-TTLL3, PCMT1, HEXIM2, GLCCI1, TARS3, RPRD1B, HSD17B14, ZNF431, GTF2H3, MED19, CEP120, RRP7BP, MRFAP1, NDUFS1, SLIRP, WDR7,
ZNF502, LOC439990, GLMP, HADHA, COG1, MIR3650, PMS2, RRP1B, ZNF527, RPS10, RHEB, POLD2, PXDNL, ZNF253, RAN, BIRC2, COPB1, ARRDC2, RAB27A, OTUB1, LYAR, SMC6, POLA1, MIS18A, PPP1R3C,
TMEM143, GATD1, MRPL53, BCAS2, ZDHHC6, TRMU, FBXO9, DELE1, SYPL1, THOC2, SYS1-DBNDD2, TMEM244, ZMAT3, KLHDC4, EXOSC8, MED28, GTF2I, HIP1, NEMP1, POLR1G, POLD1, PPP2R1B, HSPA6, NPM3, GTF3C5,
SNORA18, LRIG3, ADI1, CYB561A3, GARIN5A, SUPT5H, RCN3, LOC645676, CRKL, PSMC4, VCPKMT, FKBP5, STAT6, UBN2, OTULIN, STAU1, AMZ2P1, ISG20L2, LOC728743, CCT6A2P, PON2, USP20, SNORD80, HMOX1, ADHFE1,
THSD1P1, COX7A2, MEF2A, SLC71A1, SLC43A1, FLI1, LOC100506844, ROPN1L, SNAR-E, LIN7C, PLEKHJ1, NDRG1, BCL2L12, NQO1, SBDS, ZNF101, SNORD17, SNORA21, LOC389791, SNAP25, SLC25A46, TATDN1, EIF4G3, RNASE4, TMEM234,
ZNF354C, RNF181, MTHFSD, PRKRIP1, IP6K3, PIK3R4, ASCC2, HNRNPA1P10, THAP5, EHHADH, RBX1, TTTY14, ZNF576, EDNRA, MCM10, INTS13, TWIST1, CLNS1A, PPP1R12A, PBK, BCL2A1, MCM3, PIGV, IKZF4, ATAD5,
NOL8, LRRTM2, CDK5RAP2, HECTD1, LOC100505681, APBB1, PIKFYVE, USF3, MIR378D2, ERCC6, REXO2, TMEM42, GRHPR, POLR2F, TBC1D9, FBXL19-AS1, NUDCD2, ALKBH8, CLEC2B, GABPB2, PPWD1, COPA, ZBTB43, RAB33B, ING3,
UBE2A, LOC100286938, BACC1, ARHGAP31, MTRFR, WDR89, CPAP, PCSK4, AAK1, SPIN3, ABHD13, WASHC2A, ASB2, RNF41, MFSD1, MIR92B, SH3TC2, TMEM204, LOC645431, ANKRD33B, MIR199B, NUP133, CCT6B, GTF3C4, ALDH4A1,
PRRT2, ZNF33A, LMOD1, ZNF10, MIR503, MIS18BP1, TTC1, SNORD60, H3C3, CDHR4, CFAP36, SAMM50, RNU6ATAC, COX7A2L, SLC4A8, RARS2, RPS29, MMAA, MTERF4, POLDIP3, CAP1, FZD6, BMS1, C20orf141, TCP11L1,
GNPTG, ALG2, PTPMT1, TDP1, CFLAR, ZFAND2B, GPALPP1, MFN1, AHNAK, TADA2B, GATAD2A, TMEM9, STIP1, ILF2, H2AC20, SLC43A3, MRPL48, FASTKD1, GALNT5, MRPL2, CASK, COL4A5, LEMD3, TTC32, BRWD1,
SNORD34, RBMS3, SEC61A2, UACA, ZNF830, CGGBP1, ZNF34, ZNF813, PTPN11, TUBGCP3, FERRY3, ZNF83, LOC100507346, HSCB, ZNF195, RFWD3, RNU11, MZT2B, RPAP1, SYNPO2, DLGAP5, HTATSF1, ENKUR, AHSA2P, KLHL25,
MYD88, ZNF271P, ZNF442, MIR3652, STOM, RBBP6, LGALS3BP, CDH6, SGF29, BNC2, ZNF341, DDX41, XRRA1, SLC51B, DICER1-AS1, ALKBH2, SEC62, PUS10, YARS1, SIRT5, MIR21, ZNF560, LOC285074, NBAS, NSDHL,
PACC1, HINT3, IKZF2, SNORD117, CASP7, ZNF530, ST7L, RNLS, TXNDC8, PCDHGB7, DDX17, POGLUT1, NT5DC1, ZNF544, FAM218A, NACA, PSMB10, WDR3, GFOD2, ATXN7L3B, METAP1, WWC2-AS2, MIR583, MYCBPAP, TADA3,
MTIF2, IL12A, NUDT17, ZNF837, FAHD2A, PICK1, AP5S1, CUEDC1, CRIPT, S100A10, RPS15A, ARL15, XRCC1, GTSE1, DGCR8, ZSCAN20, H2BC17, FHIP1B, LOC284023, MRPL20, ITSN2, ZNF292, ZBTB44, IQUB, MAPK1IP1L,
DTL, PSMC5, CHCHD2, C19orf48P, CDA, CSPP1, BACE2, ALAS1, DNA2, MCPH1, LOC148413, PTBP1, SNU13, PRPF31, MIR4453HG, RPSA, SLC46A3, BBX, NAA15, CENPT, NCBP1, POLR1C, ABT1, TMED2, LINC00115,
SNRNP200, NOP56, PGBD2, PRSS12, UPRT, LOC730755, TIPARP, GNL3L, LRRIQ3, H2BP1, SEC23B, S100A2, SMIM13, GDF5, MTFR1L, PXMP4, TRIP4, ELP1, RBM34, SYT14, KDM8, STT3B, ZNF821, TGS1, KPNA3,
CEP78, POLR3C, EARS2, CTDSPL2, ZNF493, CWF19L2, MIR10A, CCT4, DHCR24, NAGPA, MSANTD4, KCTD18, CTSA, MTFR2, TTLL5, POLG, AP3M1, MLF1, SFXN5, TM9SF1, JOSD1, HECTD4, PIGX, EDF1, ATG9A,
TENT4B, CRELD1, PAPOLA, LMNB1, PRDM10, LOC729970, CFAP418, ITPRIPL2, PORCN, XRN2, WIPF2, DNAL1, IMPDH2, FOSB, ALKBH4, SSPN, GNG5, GOPC, LOC100286793, PIP4K2B, BZW1, MKRN3, MIR3165, TMTC2, LOC646324,
ANKRD50, ADAM17, ETFDH, CRY2, AGO3, TWNK, NDUFC2, RFX3, ZC3H18, ZNF252P, GPAM, CFAP119, RCOR3, GATC, LOC100616668, H2AC8, MTFP1, H2AC7, POLR3H, COA1, PAK2, XRCC3, CHD8, CGAS, SNORA37,
GLUL, FAM199X, ADGRL2, ZNF331, ZNG1C, C6orf52, RPP38-DT, CIBAR1-DT, DPY30, WRAP53, PARP10, PLOD3, TMEM39B, UFD1, LRWD1, PRDX6, IDH1, GMCL1, TCHP, HECTD2, DOLK, LOC100287314, DZIP3, MIR3687, RAB4B-EGLN2,
NMRAL2P, RPP38, HRH1, C8orf33, DPY19L3, FUCA2, LINC00460, RCAN3, ARL2-SNX15, TBC1D14, APMAP, GTF3C1, SRSF11, KHDC1, FANCD2, RNASEK-C17orf49, CSTF2

Set: H3K27ac fibroblast of lung hg19
